Transcription factor: RUNX2 (RUNX family transcription factor 2)
Species: Homo sapiens
Database: ChEA3 tissue library, heart
Content: genes co-expressed with the factor in samples of this tissue

Co-expressed genes (300):
FOXC2, AL589743.1, TMEM256-PLSCR3, IGFBP7, KCTD11, AC023908.1, L3HYPDH, TK2, RP1-152L7.5, SCN2A, NTF3, LARP6, SEC22B, OS9, MGAT2, ANKRD13C-DT, ZNF860, MFAP3L, LINC03124, ERMAP, IL21R, DUX4L50, TRIM58, RPS18P9, FOXL1,
CAPN5, CTTNBP2NL, AMMECR1L, CATSPERE, SATB2, FOXS1, ANXA4, CYP2E1, CH17-13I23.3, CTA-963H5.5, DUXAP9, KCNK15, ZNF773, NBPF3, KCTD16, SLC50A1, CYP2U1, BDNF, BRD3OS, CTC-281F24.5, AC093724.2, FAM27B, ANKRD6, ZFP41, FAM91A1,
ITPRIPL2, RAB43, DBH, ZBTB45P2, PCED1B, CDYL2, RP11-611O2.3, BET1L, STXBP5, HEXA, OVCH1, TMED7-TICAM2, NUTF2P2, LMO7DN, PABPC1P4, DUSP18, KTI12, CCDC74A, ATG101, FADD, SPDYE12, INCA1, HSD17B6, RP11-723O4.3, CCPG1,
NT5C1B, EXO5, GALNT2, CSNK1G1, DUXAP8, SLC25A51, RP11-822E23.6, SLC25A52, GOLM2, FLG, FTH1P8, FUT4, RP11-467J12.4, AC108938.5, CD27, LL22NC03-80A10.6, SCN3A, RP11-65B7.2, MED27, STARD5, FAM86HP, VIPR1, FAM86B3P, SLC30A5, FAM86C1P,
FSIP1, POLD4, PSCA, MMP12, RP11-403F21.4, C10orf143, PRRT3, RCN1, SLC25A1P5, RIC1, ZSCAN32, TPTEP1, TRHDE, UCHL3, CBR3, SMURF1, ALX3, TSTD3P, FAM86EP, TCAF2P1, FAM182B, TSLP, RP11-611L7.2, ZNF341, FAM231D,
ADAM21, CICP16, CENPBD1P, RP11-453E17.3, ARMH1, MICB, RP11-113D6.10, NBEAP3, MED18, U47924.6, WFIKKN2, RP11-848P1.9, POLR1E, H3-7, ALKBH6, MRPS31P4, ZNF137P, RP11-903H12.5, CLEC18C, SLC22A4, KRT18P34, ERICH2, ALDH1A3, FBXW10B, FAM187A,
PTCHD3P1, WDR81, TAB3, CTB-75G16.1, MMP24OS, UBXN8, FGF14, RAET1G, LMOD1, TMEM44, FRG1JP, RCN1P2, TMEM191A, TMEM260, BPI, RP11-3B12.4, RP11-727A23.1, FAM86FP, KRT16, PPIEL, LA16C-306E5.2, KDM8, KCTD13, RPS4XP16, HCG9P5,
OSTN, CHSY3, PFN1P6, DNAAF19, IQCH, PPFIA1, NXF3, FAS, RP11-10K17.3, RP11-27I1.4, ZNF23, ROCK1, LRRC37A17P, ELOA, AC025335.1, JHY, TMEM102, POM121L9P, DNM1P46, RP11-456N14.6, TRPV2, SLC16A6, AC010547.9, KLHL5, AL135791.1,
ZSWIM8, OR2A20P, SUGT1P1, ABHD16A, CYP27B1, SLC9A7, LY6K, CERS2, OGFOD2, POFUT1, TMEM128, ZFAT, OR2A9P, PIGB, ZBTB45P1, H2BP1, DNAAF4, OR2A7, OVCA2, NPIPB15, AC008268.2, TP53TG3D, ARAP2, PRPF18, GPAA1P1,
PDPK2P, CLDN14, BEST4, RPL23AP87, LA16C-60H5.7, STX6, FOXD2, SLX4, ZCCHC18, BEND3P3, ADH6, GS1-259H13.13, STRIP1, RP11-145E5.5, ATE1OSP, RP11-55J15.2, RP11-419C5.2, AC009963.3, ZNF337, TMED6, AC068279.3, UBE2U, MON1B, PDXDC2P, RP11-266K4.1,
GJB5, RP1-34B20.4, CTD-2331H12.8, RRN3P2, PLCH2, RP11-108M9.5, OR2C3, RP11-295P9.13, RASA4DP, HPD, TANGO6, OR8T1P, RP11-274B21.12, RPS9P1, ZNF410, RPL23AP53, TZMP1, RP1-283E3.4, IFNAR2, IL12A, BMS1P22, C3orf80, IDS, RAB44, RP11-50E11.2,
FRMPD3, AC093642.5, MED8, MBLAC1, RP11-345P4.6, MIPEPP3, KRTAP5-2, CCDC192, RP11-1223D19.1, THTPA, ORAI3, EHBP1, PLGLB2, SMURF2P1, PDXDC1, RP1, RP11-134G8.6, CDK3, ANKRD20A11P, H3P4, H1-12P, RHBDL2, RPSAP41, RP11-274B21.13, RP4-777O23.3
